# Oral candidiasis

Organism: Homo sapiens
Source: DisGeNET, all sources
Class: Disease or Syndrome

Score 0.3 or more (1):
- LTF (lactotransferrin)

Score below 0.1, mostly text-mined (57):
- IL17A (interleukin 17A)
- APCS (amyloid P component, serum)
- SH2D1A (SH2 domain containing 1A)
- DEFB4A (defensin beta 4A)
- PSAP (prosaposin)
- SOD1 (superoxide dismutase 1)
- TNF (tumor necrosis factor)
- DEFB4B (defensin beta 4B)
- ELK3 (ETS transcription factor ELK3)
- ELK4 (ETS transcription factor ELK4)
- HTN3 (histatin 3)
- IGFALS (insulin like growth factor binding protein acid labile subunit)
- IL6 (interleukin 6)
- CXCL8 (C-X-C motif chemokine ligand 8)
- IL12RB1 (interleukin 12 receptor subunit beta 1)
- PTPRH (protein tyrosine phosphatase receptor type H)
- IL22 (interleukin 22)
- LRRCC1 (leucine rich repeat and coiled-coil centrosomal protein 1)
- SCLT1 (sodium channel and clathrin linker 1)
- ERVK-7 (endogenous retrovirus group K member 7)
- ERVK-8 (endogenous retrovirus group K member 8, envelope)
- ERVK-10 (endogenous retrovirus group K member 10)
- ERVK-9 (endogenous retrovirus group K member 9)
- ERVK-21 (endogenous retrovirus group K member 21, envelope)
- ERVK-18 (endogenous retrovirus group K member 18)
- ERVK-25 (endogenous retrovirus group K member 25)
- ERVK-24 (endogenous retrovirus group K member 24)
- ERVK-19 (endogenous retrovirus group K member 19, envelope)
- ADH1A (alcohol dehydrogenase 1A (class I), alpha polypeptide)
- ALB (albumin)
- ALS3 (amyotrophic lateral sclerosis 3 (autosomal dominant))
- B2M (beta-2-microglobulin)
- CBS (cystathionine beta-synthase)
- SEPTIN7 (septin 7)
- CDR1 (cerebellar degeneration related 1)
- CDR2 (cerebellar degeneration related protein 2)
- DEFB1 (defensin beta 1)
- FLG (filaggrin)
- IFNG (interferon gamma)
- IL1A (interleukin 1 alpha)
- IL1B (interleukin 1 beta)
- IL1RN (interleukin 1 receptor antagonist)
- IL4 (interleukin 4)
- LYZ (lysozyme)
- MT-CYB (mitochondrially encoded cytochrome b)
- MUC1 (mucin 1, cell surface associated)
- PLCG1 (phospholipase C gamma 1)
- PLD1 (phospholipase D1)
- CCL5 (C-C motif chemokine ligand 5)
- STAT2 (signal transducer and activator of transcription 2)
- STAT3 (signal transducer and activator of transcription 3)
- NR4A3 (nuclear receptor subfamily 4 group A member 3)
- AKR1A1 (aldo-keto reductase family 1 member A1)
- TRAF3IP2 (TRAF3 interacting protein 2)
- ZMYND10 (zinc finger MYND-type containing 10)
- IL23A (interleukin 23 subunit alpha)
- PLB1 (phospholipase B1)

UMLS: C0006849
